Organism: Schizosaccharomyces pombe
Source: Gene Ontology annotations
Aspect: cellular component
Evidence codes: EXP inferred from experiment

Genes annotated directly (11):
- rpb3: part of, EXP PMID:10648788; EXP PMID:9642054
- rpb4: part of, EXP PMID:10648788
- rpb7: part of, EXP PMID:10648788; EXP PMID:9642054
- rpb5: part of, EXP PMID:10648788; EXP PMID:9642054
- rpb10: part of, EXP PMID:9642054
- rpb2: part of, EXP PMID:10648788; EXP PMID:9642054
- rpb1: part of, EXP PMID:10648788; EXP PMID:9642054
- rpb8: part of, EXP PMID:10648788; EXP PMID:9642054
- rpb9: part of, EXP PMID:10648788
- rpb11: part of, EXP PMID:10648788; EXP PMID:9642054
- rpb6: part of, EXP PMID:10648788; EXP PMID:9642054

Further genes annotated to more specific terms (40):
rpc10, tfa2, toa1, taf1, ssl1, tfb2, taf9, paf1, taf7, ptr8, rad15, mcs6, tfg3, cdc73, tbp1, tfb5, taf2, mcs2, tfb4, toa2, prf1, taf11, taf13, taf10, taf12,
tfa1, rba50, tfb1, tfb6, taf3, tfg1, taf51, taf8, taf4, tpr1, pmh1, leo1, taf6, tfg2, taf5

GO term: RNA polymerase II, holoenzyme
A nuclear DNA-directed RNA polymerase complex containing an RNA polymerase II core enzyme as well as additional proteins and transcription factor complexes, that are capable of promoter recognition and transcription initiation from an RNA polymerase II promoter in vivo. These additional components may include general transcription factor complexes TFIIA, TFIID, TFIIE, TFIIF, or TFIIH, as well as Mediator, SWI/SNF, GCN5, or SRBs and confer the ability to recognize promoters.
Identifier: GO:0016591
Synonyms: DNA-directed RNA polymerase II, holoenzyme
Parent terms: is a nuclear DNA-directed RNA polymerase complex
Child terms with annotated genes: RNA polymerase II, core complex (13); transcription factor TFIID complex (17); transcription factor TFIIA complex (2); transcription factor TFIIE complex (2); transcription factor TFIIF complex (3); transcription factor TFIIH holo complex (11); Cdc73/Paf1 complex (5)
